Phenotype: Abnormal hepatic iron concentration
Species: Homo sapiens
Database: Human Phenotype Ontology gene annotations
Identifier: HP:0040134
Synonyms: Abnormal liver iron concentration; Abnormal liver iron level
Parent terms: is a Abnormal liver metabolite concentration
Child terms with annotated genes: Elevated hepatic iron concentration (13)

Genes with this phenotype in their diseases (1):
- PIGA (phosphatidylinositol glycan anchor biosynthesis class A): multiple congenital anomalies-hypotonia-seizures syndrome 2 (OMIM:300868, 1/1)

Further genes annotated to more specific terms (12):
BCS1L, BMP6, CP, FARS2, FOCAD, FTH1, FTL, GLRX5, HBB, SLC11A2, STEAP3, TFR2
